Organism: Homo sapiens
Source: Harmonizome dataset HPO Gene-Disease Associations
Set type: phenotype
Association: gene-phenotype associations by mapping disease genes to disease phenotypes
Measurement: association by data aggregation

Genes (127):
ACTG2 ADAMTSL2 ANTXR2 ARID1B ASXL1 BCOR BCR BPNT2 CANT1 CCBE1 CCN6 CDC6 CDT1 CHRNA1 CHRND CHRNG CHST3 CLCF1 COL11A1 COL11A2 COL12A1 COL17A1 COL2A1 COL6A1 COL6A2
COL6A3 CRKL CRLF1 CTDP1 DHODH DLL3 DOK7 EFNB1 EMG1 ERCC1 ERCC2 ERCC5 ERCC6 EZH2 FAT4 FBN1 FBN2 FERMT1 FGD1 FGFR2 FGFR3 FLNA GABRD GDF5 GJA1
GNPTAB GPC3 GPC4 HES7 HOXD13 IGHMBP2 IKBKG ITGB4 KAT6B KCNAB2 KDM5C L1CAM LAMA3 LAMB3 LAMC2 LFNG LIFR LMBR1 LMNA MAFB MAPK1 MBTPS2 MED12 MEGF10 MESP2
MMP2 MYBPC1 MYH3 NAA10 NLRP3 NOD2 NOG NSD1 OCRL ORC1 ORC4 ORC6 PAX3 PIEZO2 PORCN PRDM16 PRG4 PSMB8 RAPSN ROR2 RUNX2 SALL4 SCARF2 SETBP1 SH3PXD2B
SHH SKI SLC16A2 SLC26A2 SLC35A3 SLC39A13 SMARCA2 SMOC1 SRCAP TBX3 TCTN3 TGFBR1 TGFBR2 TMEM70 TNNI2 TNNT3 TPM2 TRPS1 TRPV4 TUBB3 UBA1 UPF3B WFS1 WNT5A XYLT1
ZDHHC9 ZMPSTE24

Gene set: abnormality of phalangeal joints of the hand
Link: http://compbio.charite.de/hpoweb/showterm?id=HP:0006261
